# USP21

Organism: Homo sapiens
Source: miEAA, miRTarBase mature

microRNAs (5):
- hsa-miR-32-5p
- hsa-miR-331-3p
- hsa-miR-671-5p
- hsa-miR-744-5p
- hsa-miR-93-5p
